Gene set: Thymus (part 1 of 2)
Species: Homo sapiens
Database: Enrichr library Jensen TISSUES
Set type: genes or proteins expressed in a tissue or cell type
Resource: http://tissues.jensenlab.org/

Genes (4939):
ATP5F1B, RCBTB1, CEBPD, ALKBH1, KLF10, CALCOCO1, SLC12A4, ARHGAP1, ABHD17A, IFI27, RRAGA, IRF2BP1, CDCA7, BMI1, TMEM198, SLC38A1, NMRK1, NEDD9, DENR, STMN1, VAMP8, MGLL, ELF1, TAOK3, STAU1,
NCBP3, PUM1, HSPBP1, SNX20, TIMM22, ATP6V0A1, STX10, CUL4B, ST14, SCAF11, NECAB3, DRC2, COX5B, CABIN1, GDE1, SLC29A3, CDT1, ALDH4A1, COPZ1, EZR, KDM5B, NUCB2, AADAT, SMPD3, DNAJA1,
EIF4A3, SRFBP1, COL6A2, SCNM1, CHFR, HNRNPH1, DHX16, RAD21, SART1, AKNA, NAP1L4, SRSF1, P4HB, TADA3, RPLP0, FUNDC1, CCNL1, HAGH, SERPINB6, CCL19, FEZ2, PLTP, ZC3H4, COPB1, TAOK1,
PPP1R12A, ADM, WASHC2A, SPRED1, S100A8, A1CF, CSGALNACT2, KMT2E, PER1, SELENOF, DRAM2, PDLIM1, NFKBIA, CCNL2, HSP90AB1, CNP, RPL30, RAN, ANAPC13, DBP, DR1, TENT4A, CSNK1G2, NFIB, PSTPIP1,
YTHDC1, VPS35L, SERINC1, ZCCHC24, AGT, ATP5IF1, BTBD1, ELOB, SEMA3G, NRBP2, SF3A3, PTP4A2, BMS1, AP3D1, XBP1, KEAP1, NOTCH4, RUNX3, NDUFS6, ZNF217, CAGE1, ELOF1, IDH3A, PPP1R14A, COPG1,
ALKBH5, DDX27, SLC1A4, SERPINE2, SPATA20, TRAPPC8, GRAMD4, WWP1, MPHOSPH9, AFF1, CIB2, SDCBP, UBAC2, BPIFB1, RPP30, TMEM87A, ZNF32, CD3E, GADD45GIP1, STRAP, HBG2, LRRC8A, H2BC12, MNMIP1, SNX2,
ARHGAP10, PRSS48, NAMPT, GGA1, PICALM, COX7A2L, USP9X, ADCY7, PALM2AKAP2, PLPPR2, PLAAT4, PSMD4, HS6ST2, LIPI, MCTP1, SNRNP27, VAMP1, HUWE1, TUBB4A, USP16, LAMTOR2, FIRRM, MORC2, GPAA1, FTO,
ERAP2, TMEM131, ESCO2, NFIC, ADAM32, LDB2, NDUFA8, KRT1, APH1A, CCT2, PSMC1, HNRNPU, ZNF230, PDCD10, SPTLC3, ZNF768, RASA4, FKBP5, TBC1D14, FOXO4, CD44, NGLY1, HMG20A, MAPKAPK2, GRK6,
TJP2, RBMX2, NUSAP1, ISG15, SMDT1, WBP1, ADIRF, PIANP, PIN4, CCDC73, RPS20, PTAR1, ZNF331, SKA2, FTH1, CPNE3, CCDC28A, SH2D3C, TRAPPC4, RBM25, ADAR, CHST15, DYDC1, TMEM53, HNRNPDL,
DENND1C, AHCY, TOMM20, TPGS2, PHLDB2, NSMCE4A, CFL1, ARHGAP22, SEC16A, SLAMF7, PITPNM2, TRIR, GCC2, CLDN5, DGLUCY, DPP8, POU2F1, SERPINB12, CCDC110, CD48, RELA, CD69, ARHGAP21, PXN, TRO,
ARRDC1, POLR1D, KDM3A, STX8, ABHD18, PILRB, SULT1C3, CTCF, PLD3, RNF34, LDHA, TARS2, TPI1, ATP6V1H, CAPZA2, UNC80, TBC1D2B, EXOC7, TEX10, SNX6, CAMK2N2, ACP1, ACTR10, EPS15, CDHR3,
GFM2, VPS72, RPS26, PSMB5, SCGB1C1, SERP2, SLC36A1, PSMC5, TGM7, RRAGC, ASXL2, MPV17, XPOT, MXD1, SRSF9, AP3S1, HLA-DRB5, PSMC6, CD22, MAD1L1, MRPL18, RANBP3, LRCH4, LBH, EML6,
NDUFA11, KDELR2, TIMM17A, GTF3C2, CFDP1, RRP1, TNFAIP8, TRIOBP, WBP2, RAB5B, MRPS27, PLA2G6, TRAPPC2L, TFAP4, ZNF326, GAS1, SPRY2, SLC10A7, BCR, ATAT1, JUNB, PSMB6, FUBP1, HRAS, STIP1,
BIRC5, RBL2, MGAT4A, GSK3B, CCND2, PPT2, CSTB, MTPN, HLA-F, RAB8A, VAT1, PGLS, CCN1, FOLR1, OGDH, FAM50A, UBL4A, OAT, PRR14, DRG2, JTB, WDR83OS, CAB39, RPA1, MISO1,
ZMAT2, PEF1, ZNF395, MTRFR, WDR55, TMEM196, KPNA2, MTA1, NRSN2, KRT14, CBX2, FAM229B, PRDX6, GDF11, GNAQ, PCSK7, ARSA, KIAA1586, GAB2, SLC6A17, NCF2, PRSS54, GPR27, ITGAE, NME4,
PIGL, USP3, ZNF641, TNIP2, ATP5MC2, EIF6, TES, ERAP1, POTEF, SFT2D1, COL16A1, AKR7A2, HLA-C, PRR4, ZCCHC9, TRAPPC3, BNIP3L, GHITM, PLPP1, ISL2, EARS2, POLR3H, NUPR1, GAB4, CD4,
BUB1, COA4, RPL18, CNOT7, SRL, SUN1, ADNP, CHMP4A, UFD1, OLA1, ATP5MK, SIVA1, RPL41, ANXA5, SEPHS2, PSMA6, CDC42, PRODH, ABLIM1, RANGRF, AKAP8L, PSMA4, TTF1, TMEM176A, NAP1L1,
YWHAQ, NUDT3, NUP210, TIMP1, TICAM2, SERTAD2, PIM1, UBE2L6, TPT1, STK40, SAMD10, PI4KB, FOXO1, POLR2B, GPBP1, SAMD9, NT5C, CFAP300, CHD1L, ACIN1, NME1-NME2, TP53, TRIM46, COX7C, MCC,
MARCHF6, C14orf119, COL1A1, NUP50, DXO, LRPPRC, NDUFC2, NCSTN, ARID5B, LTAP1, ARID1A, FAM133A, CCDC117, CYBA, TIMP3, RSL24D1, RPA3, SRSF2, ERBIN, NCKAP1, CAV1, CHD8, UBXN6, NOTCH3, NDFIP1,
IARS1, GNAI2, EIF3E, PCMTD2, DOCK7, UFC1, RPS28, RPL22, ATRAID, S100A9, VPS52, ANKRD13C, ATP7A, PNISR, RCOR1, YWHAB, SRI, FSD1L, ADAMTSL4, RNF10, CIZ1, RELL2, ERI1, CCT4, VPS28,
YIPF2, A2M, SHE, SUN2, GDPD1, TMEM14A, BCL2L1, PFKFB3, BMP6, EIF4B, UBQLN1, ENSA, FBXO16, TUBB6, UBE2V1, FURIN, NAPRT, CEP350, ANKRD11, CALM2, COQ5, KCNH3, KLHL38, IK, COPS3,
HSD17B4, FANCF, PLCD1, TLE5, LMO2, RNF11, OAZ1, TMEM43, CSK, PRR12, ABCF1, RHCE, CLK3, COPS4, LILRB5, NT5C2, LMNB2, PARP10, PSPC1, PRPF31, PRKCH, PCNP, NFE2L1, CAND1, TAF1C,
PFDN5, MCM3, SMTN, NDUFB10, DHX9, GADD45A, CLK1, SPATA18, CSDE1, LMTK3, RPS13, CELF1, SNRNP35, LRRC47, ZNF512B, ITGB2, SLCO6A1, ATP6AP2, GGCT, RPL34, ARL6IP4, CXCL14, COL6A3, FKBP4, MYBL2,
MED13L, PLEKHG5, CWC25, CRKL, ETHE1, WDR45, ARTN, LTF, STK10, PIH1D1, COX14, DNAAF5, MLXIP, LSMEM2, ALDH18A1, UROS, PPM1A, TTYH2, RBM5, MRPS18B, API5, TMEM106A, GARS1, RPS5, LAGE3,
TUBGCP2, IGBP1, EIF2B5, USE1, LASP1, ADAMTSL3, SLC25A1, DSEL, NOL7, ATIC, ACADVL, CCNG1, LEMD3, CSRP2, ITIH5, ATG2A, MRPS18A, COQ9, TIAL1, CENPT, MPV17L2, CANT1, RBPJ, SRRM1, POLR3E,
ZNF595, CNOT9, SYPL1, NDUFC1, UBE2G1, LIN54, FAM53C, APEX1, CZIB, FNBP1L, TBPL1, RPS8, CASD1, MRPL33, B3GNT4, CTSL, PRR13, TMEM68, PDK4, EEIG1, BEX4, PTPRM, TYK2, ZNF76, UPF3A,
SRSF11, MT3, HSF4, EML2, SLC25A4, DALRD3, COG1, PROSER2, LPXN, TBL1XR1, SDHA, ANAPC5, AARS2, RNPEPL1, HSPE1, ACACB, CREB3L1, APOL1, MSRB2, TARBP1, NFATC4, NAT9, SLC5A12, USP4, ADA,
VEZT, BRD2, ADAM15, ITK, RNF185, SNRPA1, KHDC4, PLEKHB2, TSLIG3A, PSMD13, TAMALIN, RBM23, CHST2, CCL2, DYNLL1, LY9, MAN2C1, BUD23, CLASRP, IMPA1, AKAP8, CCDC14, IGFBP7, AP4B1, COX5A,
ZNF521, PDAP1, PLAT, MRPS26, TOR1A, TGFBR2, MOSPD3, ECHS1, SPAG5, STAG2, ANXA1, GIT1, GRINA, ITGA9, NOMO1, ACTL6A, CENPL, TMSB10, MCFD2, BRWD1, RNF187, SFPQ, SEC14L1, STX19, PIK3C2B,
MAST4, MARCKS, TMSB4X, VOPP1, GNG11, TBC1D4, SKIC8, CKLF, PNN, RPS6KB2, MIMS2, MTF2, ANAPC2, KTN1, SF1, USP34, UBA6, MAN1A1, NUCKS1, CTSV, TTC19, ELP3, ANKS1A, RACK1, ADD3,
COL4A1, RNF113A, MMP19, RCC1L, KHSRP, ARPC3, OGT, SIRT2, NIFK, TRIM63, MRPL11, MED29, DHRSX, SCP2, IER2, RNF26, NDUFV2, MYH7B, KRAS, LRSAM1, KIF27, CDK10, ZNF419, PHYHIP, IFITM1,
HDDC2, MED24, ZNF408, MDH1, MRPS35, ZNF574, ZNF385B, ID2, TMCO1, PTPA, YTHDF2, ZNF207, ACTG1, BRPF1, PRPF40A, ARFGAP1, PPP1CC, ZDBF2, MXRA8, ZNRF2, SNRNP200, SCAMP2, MAML1, ANGEL1, UAP1,
SMS, DGKE, MTREX, ADIPOR2, RPL37A, CRTAC1, FKBP1A, SMC4, PCDH11X, SRPK2, DCAF11, NDC80, TRAF3IP2, CSNK1D, PSMG2, NUCB1, APOL2, SELENOS, SMARCC2, SLC44A2, TOMM22, PAFAH1B3, CCL5, GRM4, ZC3H6,
RGS10, MRPS15, PRAM1, ATP5PF, COL24A1, ABI3BP, DYNC2I2, MAPK6, PSMA3, TSC22D1, DUSP22, PGK1, IST1, RIGI, SUMO4, GATAD2B, EEF2, MRPL57, TUBG1, ELP2, CDV3, RAB1B, ZNF704, HK1, SFSWAP,
DEF6, INTS7, PPOX, ANP32E, HDAC8, MSH2, CPAP, DMRTB1, RHOQ, ISCU, RAC1, BAZ1B, PSMB8, CHMP4B, CCNC, HBG1, SFXN3, UTP23, FAM184A, CLNK, GPX1, RPS23, ZNF384, TATDN2, CREB3L3,
POM121C, BICD2, ASAP1, MAN2B1, NDUFA9, AP2B1, RSPH6A, FABP5, H2AC6, DBNL, RHNO1, ACTB, PRKG1, IGFBP3, PLP2, ASH2L, NEDD8, ARF4, SNRPB, RNPEP, RPS6KA1, LCP2, SLC26A9, NF1, AKIRIN1,
RNF40, PAPOLA, RHD, MARCHF4, ADGRE5, PITPNA, HIPK1, ANKRD31, SZRD1, ANXA6, HSPA9, SGIP1, PTTG1IP, BMAL1, GLUL, S1PR1, MDM4, TMED3, RASGRP2, BOLA2, ABI1, ITPA, EIF3H, PTPN7, ZNF586,
MRFAP1L1, PPP1R10, FGD1, MIEN1, WNT10B, CNOT2, SPN, SLC25A47, TMEM243, ATP5PB, MON1A, TSC22D3, RARS2, PPWD1, COPA, C11orf68, NDUFS5, GNL1, FGD3, BCL11B, KDM3B, F11R, VRK3, TMED2, MED28,
SDF4, PALLD, IRF1, SEMA4C, ANAPC7, DHX58, SEMA4B, ATP13A1, HBS1L, DGKD, WDR13, HMGN3, POLB, ARL4C, ZNF146, ZBTB9, DMRT2, MTO1, RPL13A, NCAPG, BCL6, PPP2R3A, SNRPC, PP2D1, SYCN,
LEPROTL1, UBE2E1, CSNK1E, NOL11, RPS24, KBTBD2, YPEL5, CDKN2C, SRPRA, ZNF823, MAP7D1, RUVBL1, TPR, TDRD9, TNPO2, SART3, MYCBPAP, COMMD2, CYTIP, DCTN3, THAP11, TMEM263, CERK, ALDOC, CYBRD1,
HADHA, PSMB4, S100A4, SEC24B, WDR1, CTR9, CANX, C9orf85, HAGHL, UBTF, KANSL1L, RPS15, MKRN1, SPARC, MMD, LGALS1, PRKCB, TMEM134, NACC1, VPS4A, CCAR2, RBCK1, RHOC, ZMYM3, ANO8,
PHF6, SON, DTNBP1, CARMIL3, TCEAL3, DCAF7, ANKRD30B, INPP1, TPP1, RABL6, RASSF2, LGALS3, PSMA1, PSMB7, CIRBP, HARS1, CLEC3B, EGFR, TMED9, LEMD2, SH3RF2, KIF23, SPMIP4, ITGB7, IPO13,
RPL7, GATAD2A, HSPA6, LARP4, ILK, ZSWIM8, STARD3, RALY, PIGP, MYO7B, SFRP2, STARD7, NDUFB1, CD99, LONP2, MAEA, METTL17, NDUFS8, PRDX4, THAP7, CTSA, SYCP3, SPG11, ZC3H15, PSIP1,
BTN3A1, HGS, ABL1, SYNCRIP, HADH, ATP6V1B2, PTPRA, AK2, TSG101, EFHD2, SNW1, BST2, ARPC5, FPGS, HNRNPC, NISCH, PKN1, HDAC6, IRF2BPL, HERPUD1, DYM, MCCC1, MGST2, CNST, ENTR1,
SF3B1, AKAP11, CDC25B, RFXANK, TXNL4A, UQCRH, AMZ2, EI24, MARS1, SLC16A1, HNRNPAB, N4BP2L2, OVOL3, GPC5, AOC3, RAB6C, AHSA2P, ADD1, STAT1, UBAP1, USP20, ARRDC1-AS1, MIB1, VBP1, GINM1,
NADSYN1, CLU, EIF3CL, TNFAIP3, MRPL47, VPS37C, ENG, MBOAT1, COX6C, NPRL2, ZNF28, YIPF1, SPRY1, ELMOD2, TECR, TCEA1, TGFB1, BAG1, CUL1, ATP5PO, PAFAH1B1, BET1L, GLT1D1, RNPS1, CRAT,
RIOK3, TMC6, CYB5R3, CNTF, FUBP3, KCNS1, NELFB, IARS2, DNMBP, TENT2, TOMM40, NGRN, CCHCR1, PTRH2, RPL6, PSENEN, NOLC1, FHL1, ZNF609, PARP8, PYGO2, CFAP43, PDCL2, FTSJ1, DYNC1H1,
NCOA3, C5orf24, JCHAIN, NASP, TECPR1, CNDP2, SH2D1A, PKM, HDAC1, GSTM3, TNPO1, DECR2, PIGK, UBA1, CHST9, ANKAR, PRRC2C, PHF20, ZRANB2, LYPLA1, TNPO3, PSD4, DDX49, DCDC2, RPL15,
CD28, SNAPC5, B4GALT1, BANF1, HMGB2, DDX39B, TEX261, MTHFS, PRKAR1A, PLEKHO1, CDC14B, POP5, PSMG1, USP11, MYL9, NSF, SLC3A2, MAPK1IP1L, C1S, SEC16B, ARL5C, COX20, BZW1, LAT, SACK1A,
RPSA, PPP1R3B, ATG101, CDAN1, FOS, BRD3, TMEM131L, ISG20, GNS, BCL2L13, BTN3A3, LOC100134091, SLC39A4, PEPD, H1-0, PRKD2, TMEM150A, UQCRC2, SACM1L, CASK, PLIN2, CGGBP1, EXOSC10, SARNP, TMEM147,
DDX47, MAFB, PHF1, GAS2, MICU1, CCDC85B, NOP53, INTS11, ST6GAL1, METAP1, COL3A1, PRPF38A, PCGF3, TTC3, ATG3, TIGD4, DBN1, ZBED10P, GLT8D1, TXN2, RGS2, CCND3, SSB, COMP, SLC35A5,
MYL10, CAMLG, TRIP12, WWP2, MPHOSPH6, PRKCQ, HAX1, RPS12, SLC43A3, DRG1, H2BW2, PTPN22, NBEA, ACTR1A, MFGE8, FAM107A, MARCHF5, CYB5R1, SYN1, ACAA1, S100A13, CD63, CEP20, EIF5, PODN,
MRPL2, PPIH, ADCY3, PUM2, NDUFB4, ITPKB, GNG2, CEACAM19, GTF3C1, SNRNP40, SCYL1, LENG1, HMMR, GSPT1, H3BLX2, ECH1, IL1R1, PRG2, PSMD11, LSM12, ESPN, TPX2, CYP2A7, DRC1, NDUFB5,
PSMD3, ZNF670, ELOVL4, CTNNA1, R3HDM4, UQCR11, COTL1, WASF2, JPT2, CD81, GSTA4, KIF21A, NDEL1, CCDC83, OSBPL5, LEF1, YWHAH, EMP3, AKIRIN2, CCDC85A, SERTAD1, HP1BP3, USP43, COASY, CHPF,
GAK, HSPA5, FLOT2, IFI35, TMEM163, FAM32A, CTNNB1, LOC388849, MCUR1, RAB31, PRC1, PABPN1, COPS7B, CARD8, OGA, GNA15, TBC1D2, PELI1, HTRA1, MYO18B, ZNHIT1, PDE6D, UBN1, ZNF91, CCDC92,
NBR1, FAM89B, SDHAF4, UNC13C, CKS1B, RSF1, ICAM2, AARS1, TMEM176B, ASL, FLNB, SHOC2, GCHFR, MIEF1, PGM1, AWAT1, TXN, MYO9A, TMEM71, SLC25A5, MARK4, SPAG7, BEX3, ORC1, GSDMD,
GABARAPL3, CLEC16A, ATP6V1A, CITED2, WBP1L, CDK2AP1, COMMD7, FBXL5, UBQLN2, COMMD3, MAN2B2, TCEAL4, DOCK3, SPATA9, ZNF581, MNT, QRICH1, MXRA7, NAA50, IFI16, PIP4K2B, PHGDH, UNC13A, TMEM204, HPS6,
HPRT1, DMTF1, DUOX2, AFF4, MAPKAPK3, POLR2J, RBMXL3, EEF1D, UBR4, TOX4, RAP1B, SMIM24, PLEC, SINHCAF, FANCI, SBF2, NCAPD3, LAMP2, COG8, POLM, KDM1B, SEMA3F, MBOAT7, BAG5, PSMC3,
PRDX3, SPG21, CNTN4, MSN, PTS, MAIP1, UBR7, MRPL28, SERPING1, YARS1, GNA13, B3GLCT, ESYT1, ALDH2, EXOC3L2, UBE2E3, ZBTB20, APMAP, FNBP4, DNTT, GRSF1, ITM2A, LSAMP, VPS39, POGZ,
HYOU1, LHFPL6, SCOC, GTPBP3, PNRC2, GRPEL2, CEPT1, C1QL3, KCTD12, MT-ND6, PIK3R1, ELAVL3, GET3, DPY30, CDK6, TBC1D17, FMR1, NCOA7, CDC123, DNAJC9, ARHGAP18, PRDM15, GAMT, NDUFS3, BLTP3B,
PSMD9, NPM1, AHSA1, SNX1, NRK, KAT8, SREBF1, LGALS9, CNPY2, TMEM63B, TINF2, LDOC1, ASMTL, PLEKHO2, RMDN3, HSPH1, TAB2, IL18BP, RNF135, DECR1, WASHC3, RPL13, ISY1, ASF1B, MYCBP2,
CREBL2, CAPRIN1, REEP4, PDIA4, USB1, CD5, HTR6, RALBP1, LTBP4, GOLPH3, SLC6A8, UBAP2, ARL8B, MMP8, GPX4, SLC39A7, LDLRAD4, SLC25A3, CHD3, VCAM1, AQP1, CD1A, SGK1, DCAF12, HMGCL,
PITPNB, ARHGDIB, GNPTG, MPC2, SETD5, FOSL2, PKMYT1, SMTNL2, ANKRD42, CBX7, ANKHD1, SELENOT, CIC, PKD1, HMGN1, SYNE2, TMEM70, NDUFS2, PDXK, PAXIP1, RASAL3, TBC1D10B, RPS7, NOAZFP, TGFBI,
GLDN, SV2A, DYNC1I2, CENPH, VAMP2, CLINT1, PHACTR1, MYO10, TRAPPC6A, SMIM7, AASDHPPT, EIF4A1, PAN3, ATP8A2, RPL39, LIPJ, STX17, CUTA, UBL3, AKAP12, XRCC5, MFSD2A, VAMP3, PRPF4, UBE2A,
ZMIZ2, LRRK2, B4GALT5, ETFA, NCOR2, SYTL1, GPI, C11ORF48, GLE1, CHRNB2, ARL2BP, SREBF2, NDUFB2, LAMA1, CCNP, STIM1, HMX1, IFNGR1, HSPA1A, GINS1, TMEM123, TRAP1, DDX3X, EMP1, AP1S3,
WDR77, ATP5MG, YS003, EIF5A, SLC38A10, ZNF181, ARV1, KCTD7, NDUFA2, RICTOR, MED22, MYL12B, TCF25, RAD23A, DUSP2, ADAM8, JAK1, ARHGAP4, COX7A2, RSPO2, NECAB1, P4HTM, CNIH4, TOR1AIP2, MUC19,
MAN2A2, NKTR, PRPS2, ABCC10, MYOC, BICRA, METTL5, MARCHF7, HIGD1A, COL28A1, GPNMB, EIF1, ESYT2, RGCC, ARK2N, CENPBD1P, SLC22A9, SAFB2, UBA52, AKAP17A, CELF3, SNRNP48, NUP210L, LACTB, BCOR,
WTAP, CIAO2A, TMEM255A, AGAP3, CHPT1, ZNF83, HNRNPR, PCNA, GSS, AGFG2, FAM153B, SLC49A4, SORBS3, NDRG1, DYNLT2, CENPB, MAP1A, C19orf53, SSBP2, IWS1, CDC16, ABITRAM, DENND4B, CD79A, FXR2,
PARK7, LOC101060037, EPHB4, HLA-DQA1, MBNL1, ERLEC1, TNFRSF10B, RPRD1A, SIRT3, SSH1, S100A10, TIMM13, NINL, FUZ, RNF6, ZNF212, ADAMTS18, DNAJB6, CTBP1, SLC51A, SEC62, TNFRSF1A, LAMTOR5, G6PC3, SLC4A1,
TCEANC2, CNTRL, NOTCH2, PLEKHA7, TEDC1, TARS3, PPP4R1, ENO2, SYNRG, SSU72, ZNF75D, EIF2S3, CLDN15, NUP93, CDC42BPA, DPH1, RNF166, C1orf174, PGAM1, CDC37L1, PSMB1, NOTCH2NLA, XPO6, IL22RA2, TMTC3,
KRT19, PPA2, CHERP, SHANK2, HSPG2, FAM120A, MRPL48, LSM2, PDIA6, ANO9, TSNAX, GTSF1L, PNKP, PRPSAP1, CDK11A, NIPSNAP1, CHTOP, RHOF, ZDHHC6, SNU13, KIRREL2, TIMP2, PAQR4, DST, CALR,
KIF5C, UNC45A, RBBP8NL, CPTP, ETV3, NUF2, EME2, HOXC13, SLC44A3, SETD9, AMMECR1, PKIA, LAPTM4B, CBX1, C1R, IRF9, SNX5, UBE2D2, SPCS1, IVNS1ABP, TIMM17B, PXYLP1, CD47, TGOLN2, ZNF786,
KPNB1, SLC11A2, ODC1, MTSS2, EXOSC7, AP5M1, TRIM41, MAPRE1, R3HDM2, EIF4E2, CBFA2T3, NCOA1, MRPS14, UBE2O, CMPK1, POLR3K, NFX1, EBP, BTNL3, FBL, SEC23A, OXCT1, NXPH3, HERC1, BLOC1S6,
KHDRBS2, SPTAN1, RPL9, LRPAP1, NEIL1, ATP6V0C, SHISA3, CLDN12, CMC2, TSPOAP1, MAPK8IP3, GRAP2, ATOSB, PSMF1, FKBP8, SF3A1, CCDC25, FYTTD1, ATP13A4, RIC8A, GTPBP8, ARF1, STAMBP, CLPTM1L, JOSD1,
BAG6, ARHGAP45, COL27A1, R3HDM1, MMP25, ATP6AP1, CAPN15, DHX40, MGST1, SAE1, MKNK2, MYH9, HECA, FBXO7, ERCC1, SLCO4C1, LIN28B, HSPA8, RGS18, CALHM1, ARHGAP9, ATP6V0E2, CFB, NAT10, RPS25,
TNFRSF21, RPS21, DUS2, TNFSF8, CNIH1, FOXN3, RCN2, SAR1B, SH3BGRL3, CCDC62, RNASEK-C17orf49, CHP1, AK7, TYMS, DAD1, HPS4, DEF8, COPB2, KLK9, CASP9, BAHD1, PAGE3, GRK5, GPR153, PRXL2B,
RSPH1, ADAMTS3, CADM1, MYO1G, AIG1, ZNF791, HPCAL1, CXCL9, DDX3Y, RTN4, ANKRD20A1, ENO1, ADI1, MARVELD3, ARVCF, DDX53, MEN1, UBE2I, COPRS, EPHX2, TXNL1, LAMP1, NOP2, NBEAL1, MAST2,
DAB2, COL4A2, GUCY1A1, SLC50A1, DDX18, RARRES2, COQ8A, SF3B3, LIMS4, PIK3IP1, HNRNPH2, CEBPB, MEPCE, C2orf69, TOMM70, DCTN5, ACTN1, GADD45B, DLGAP4, MAPK7, DIRC1, CGAS, DYRK1A, KLHL9, KGD4,
MARK3, RAP1A, GFOD1, CTNND1, SNX27, CAPN12, IFNK, RBBP4, FUT7, MAGED1, EPHX1, TTLL3, PHF11, TAFA4, CRBN, PLPBP, SORL1, IRF2, MRM2, ZNF428, CDK5RAP1, HDGFL1, GLS2, COX6B1, GRB2,
SAP18, SPG7, SKP1, ATP5MC3, CEP57L1, PPP4R3B, LIMS2, MAGOH, NOP56, PSMD1, TARDBP, DDX41, TM9SF4, ST8SIA6, HSBP1, KDM4B, DPAGT1, SLC20A1, NPEPL1, IFNGR2, MOB1A, CBX3, NDRG2, KRT17, BBX,
MRPS34, WNK2, BAP1, UXT, DTX2, TRAF4, DLST, IDH1, DSP, SELENOK, DNAJB1, UBE4A, SH3BP5, EIF3A, YWHAE, SCRN1, USP5, TUBA4A, ZBED2, SLC39A13, CERS6, MROH2B, NPEPPS, TMC8, CRCP,
GGA2, DHX32, RASSF5, MAPRE2, FAM156A, FOXO3, RPS9, MTHFD2, ATP2A2, NAGK, FANK1, LITAF, SURF1, GPAT4, PFN2, SLC25A36, PFDN2, RGS1, RANBP1, PKHD1L1, POLR2A, SNX25, SLC25A51, FUT3, RUSF1,
ARID5A, CES2, KLF2, MYL12A, ARHGEF18, GIMAP7, KLF16, SELPLG, VWF, CHMP5, TAF11, PRKACB, BNIP2, VPS26A, MFNG, CIAO3, PACS1, ZFAND2B, VCP, ATL2, NAALADL2, WDR26, BANP, RNF4, MLH1,
MAT2A, TMX3, PJA2, ARHGAP35, KAT6B, DNASE1, TTI1, AAK1, ATG13, TRIM13, GMNN, PPCS, ABHD1, DDX23, SCAP, NCOR1, MYB, ZNFX1, SRSF10, H2AC25, UBE4B, GCSH, BRD9, ATP1A1-AS1, BTG2,
PTK2B, RPL5, NNMT, CREBBP, ATP5F1A, GYG1, EIF4G1, SMG5, EIF3L, NUDT12, NIT1, DEPP1, GRHPR, ZNRF4, ANAPC1, PSMC2, MMADHC, KIF5B, C1QA, DNAH6, ARL6IP5, KPNA6, PRMT7, CSPP1, HLCS,
PANK2, DDIT3, FIBP, BTN2A1, HEMGN, ATXN7L3, UBE2S, PSMB2, DHRS1, NDUFV1, PTPRC, MANF, RFC4, RACGAP1, MAVS, TRIM22, UBE2R2, FRMD5, ARHGEF10L, DMKN, ZNF669, PREB, DELE1, FRG1, SRPX,
LCLAT1, MRPS33, SCLT1, MRPL24, ACTR2, ZNF816, KRT6A, PDIA3, STAT5B, CD38, OS9, AP2A1, ALDH6A1, MTIF3, PLEKHH2, RANGAP1, SRSF6, NCK1, SLCO2A1, TPD52L2, EHD4, MIS18BP1, PPP2R5B, PLOD1, VIRMA,
RAB14, MED1, CCL18, MFAP1, PPM1G, CXCL12, CACYBP, GTF2A2, DPP7, RABAC1, METTL15, BTG1, FBXO8, PLEKHM2, OSBP, RUFY3, KLHDC3, CCNDBP1, NAA40, SNX32, ACTA2, SLA, ADH5, SCN10A, GOLM2,
FBLN5, PRDX1, GEMIN5, CDC50A, CLNS1A, THOC2, KCNG4, ITGA4, FAM193B, CMC4, PAK2, DAW1, MGST3, GLRX, CUBN, TPRX1, NDUFA12, QARS, PLK1, CETN3, ERV3-1, NHERF1, MACROH2A1, GOT2, WSB1,
TROAP, PFKP, FAM81B, CLTC, PRKAR2A, SREK1, FUCA1, PPA1, GRB7, NUBP2, LRRC39, GDI1, C1QB, MCM7, CHURC1-FNTB, TMEM117, LSM3, KDM5C, SNRPG, SUGP1, PPT1, TMEM230, SNRPN, CORO1C, SETD3,
VPS26C, PDHB, SNRK, NDUFS1, HERC2, CCDC186, WDR46, TMTC1, C16orf78, DIAPH1, CCR7, VAPB, ADIPOR1, LBX2, CRELD2, PDE12, PSEN1, CD53, SP2, UTP3, ACSL1, EOLA1, POR, JUP, PPP1R7,
MAP2K3, C11orf58, PGRMC1, MMGT1, LMAN2, KIF1C, TRA2A, CDK12, TNRC6A, GNB1, EIF2S2, ELAVL1, PFDN4, GIPC1, SMC1A, TUBA1B, HSP90B1, DCLK3, LSM4, ZNF219, POLE, CYSTM1, CEP128, H2AZ1, EVA1A,
PSMD10, DMGDH, TSEN15, FDPS, VGLL4, PDE7A, URM1, NACA, FNBP1, RTCB, TMEM109, IER3IP1, SNRNP70, AIP, SCPEP1, NELFCD, NUDT4, LUC7L3, TIMM23B, FAM53B, FKBP3, TMIE, MAU2, KIF22, OAS3,
TGM2, RAB6A, SERPINF1, GIT2, SUCLG1, FLI1, SAMM50, POLR2E, CSRP1, UBL5, SUZ12, SLC15A4, YY1AP1, UBB, CRACDL, DKK3, CHMP7, ATOX1, ILF2, RPS3A, DDX1, ZFC3H1, PNPT1, AURKB, CYP26B1,
IFT80, RUBCN, BTF3L4, DGUOK, UNC50, MAPK14, TMBIM6, POLD1, KARS1, IFNAR2, CASC3, HMG20B, RIPOR3, SATL1, DAB1, CYP4F12, RCAN1, HNRNPUL1, RAB3IL1, LCN8, CYBC1, ANP32A, SUB1, TM2D3, TRIM8,
MUS81, GAPVD1, ZNF462, CFAP97D1, PI4KA, ZNF526, PSMD6, GMEB2, HNRNPF, KLK1, MTSS1, TXNDC11, ARRB2, KIAA1143, DPP9, POLR2F, COX7B, BNC2, SH3TC1, KCTD1, MAL, DPYSL2, SHISA5, AACS, EIF4EBP1,
REEP5, SUGP2, DCAF8, DPF2, NNAT, UBXN11, DCTN6, TIMM21, SACK1B, GAB3, GAREM2, STN1, RPL11, FKBP1C, DNAH17, SH3KBP1, MMP9, AKAP13, FDX1, UQCRFS1, TTN, MYO18A, CEP104, EPC1, ARHGEF25,
ISOC1, NEK9, ARPIN, RHOT1, ARFRP1, MAGED2, SMARCB1, PCDH12, SARS1, SLC39A1, KAT6A, FBXW8, SBNO2, XRCC1, MYL6B, TLN1, SPANXD, ZNF30, ABCA13, SMYD2, CNOT1, DUSP1, MTDH, CYTH2, BSG,
SASH3, NDUFS4, ZC3H7A, KRT10, RIPK4, CCT5, TRIM51, FOXP1, CNTNAP1, LRRC59, HADHB, SPMIP5, MX1, TTBK1, SND1, LZTFL1, CALM1, TOE1, ZNF485, ASXL1, SMPD4, PPP6R1, PDZD9, FOXG1, MAX
